Organism: Salmonella enterica Typhimurium LT2
Source: iModulonDB, dataset core
Method: independent component analysis of an RNA expression compendium
Expression variance explained: 3.44%

Member genes:
- dniR (STM0260): transcriptional regulator for nitrite reductase (cytochrome c552) [Cell wall/membrane/envelope biogenesis]
- queA (STM0404): S-adenosylmethionine-tRNA ribosyltransferase-isomerase [Nucleotide transport and metabolism]
- rhlE (STM0820): putative ATP-dependent RNA helicase [Nucleotide transport and metabolism]
- ybiS (STM0837): putative periplasmic protein [Function unknown]
- yliG (STM0852): putative Fe-S oxidoreductases family 1 [Translation, ribosomal structure and biogenesis]
- ycaO (STM0975): putative cytoplasmic protein [Function unknown]
- yceA (STM1156): putative enzyme related to sulfur transferases [Function unknown]
- potB (STM1225): spermidine/putrescine transporter [Amino acid transport and metabolism]
- potA (STM1226): spermidine/putrescine transporter [Inorganic ion transport and metabolism]
- ydiY (STM1327): putative salt-induced outer membrane protein [Cell wall/membrane/envelope biogenesis]
- ydgI (STM1477): putative amino acid transporter [Amino acid transport and metabolism]
- pyrF (STM1707): orotidine-5'-phosphate decarboxylase [Nucleotide transport and metabolism]
- rrmA (STM1835): 23S rRNA m1G745 methyltransferase [Coenzyme transport and metabolism]
- yeeF (STM2068): putative APC family amino acid transport protein [Amino acid transport and metabolism]
- yegD (STM2125): putative heat shock protein (Hsp70/DnaK) [Post-translational modification, protein turnover,and chaperones]
- yegQ (STM2136): putative protease [Amino acid transport and metabolism]
- yehU (STM2159): putative sensor/kinase in regulatory system [Signal transduction mechanisms]
- suhB (STM2546): inositol monophosphatase [Carbohydrate transport and metabolism]
- ygiR (STM3168): putative Fe-S oxidoreductase family 2 [Energy production and conversion]
- ygjO (STM3220): putative methyltransferase [Translation, ribosomal structure and biogenesis]
- yhdG (STM3384): putative TIM-barrel enzyme [Translation, ribosomal structure and biogenesis]
- uhpB (STM3789): sensory histidine kinase in two-component regulatory sytem with UhpA [Signal transduction mechanisms]
- uhpA (STM3790): response regulator (repressor) in two-component regulatory system wtih UhpB [Transcription]

iModulon: ppGpp iModulon
Category: Uncharacterized
